# IMMUNOTHERAPEUTIC AGENT

Organism: Homo sapiens
Source: Harmonizome dataset DGIdb Drug Targets 2026
Set type: drug
Association: protein-drug associations by data aggregation and curation
Measurement: association by data aggregation

Genes (10):
CCL21, NPPC, DPYD, FOS, MPO, NT5E, CCL18, FCGR3B, XDH, FCGR3A

Link: https://dgidb.org/results?searchType=drug&searchTerms=IMMUNOTHERAPEUTIC AGENT
